Organism: Mus musculus (genes given as human orthologs)
Source: Harmonizome dataset Allen Brain Atlas Adult Mouse Brain Tissue Gene Expression Profiles
Set type: tissue
Association: gene-tissue associations by differential expression of gene across tissues
Measurement: gene expression by in situ hybridization

High expression (151):
GALNT5, CPA3, EEF2KMT, ICE2, EPO, OTOP3, GRPEL2, CLDND2, MYBPH, TRPM1, ANKRD2, TLR9, HCRT, SHCBP1L, ITGB6, IFI44L, PMCH, IBA57, S100G, GPX1, HTRA4, IGFALS, WFDC5, UCN3, SVOPL,
BMPER, TECTA, ALDOC, IL27RA, NENF, SLC22A15, WNT3A, GRAMD1A, ACTRT3, SELP, C4orf33, ANKRD22, GPR82, ZBTB5, ALDH3B1, TNFRSF13C, ADAMTS13, TP73, NUBPL, GOLGA7, ADCY7, TFAP2E, GPR50, FRMD8, ZNF519,
RALB, OR4M1, SYCE3, PSPN, ODAPH, ARMC2, GART, SERINC4, CASP6, MOSPD2, NKAIN2, SYPL2, HOGA1, PRSS41, DSCAM, MARCHF3, RAB33B, CDH23, VMO1, NEU3, RXFP3, ADAM21, ABCA9, CDC42EP2, NAGS,
OXT, SEMA4D, TRHR, ZNF641, ENTPD1, FEZF1, DAPL1, OR4K5, XIRP2, MCEMP1, SYT6, PSMG1, POLDIP3, FABP4, ACER3, TIPARP, ADCY10, NRXN1, MEIOB, PKD1L1, CPSF4, BCAP29, C6orf15, CLEC4G, FAIM,
IL18RAP, SLC22A24, PAPSS2, NEO1, GPR17, DARS2, ALK, COL22A1, NR5A1, CFAP77, RAB31, ECEL1, RNASE13, AP4M1, ESR2, NUP210L, MTTP, TMEFF2, AZI2, SYDE1, MARVELD2, ARHGAP27, MAGOHB, CCL24, MRM2,
EPPIN-WFDC6, PCDH8, B3GNT1, PRELID1, HMGCLL1, CERS4, AQP5, ASIC3, OTP, PEX3, TCF21, TRH, C14orf39, NTPCR, XRRA1, GLIPR2, ITGAD, TFR2, DAAM1, CSRP1, YOD1, SCN5A, SAMD5, TYW1, GHRL,
COLEC11

Low expression (208):
PPP1R14D, PLEK, CFAP251, GINS3, ARRDC2, ADTRP, NRN1L, BLZF1, PCDHGB1, ZNF780B, HLTF, ADGRF2P, PPP4R3B, GATA6, DTD2, GBP6, CLEC16A, C1orf210, GFRAL, GLT1D1, KCNU1, SEPTIN12, SCARF2, CA5B, GLYCTK,
SUCNR1, SLC22A16, MYSM1, OR2C1, GPAM, PCGF5, MSANTD1, TIMD4, IRF4, ADAT2, NLRP2, DHPS, DNAAF2, CLEC5A, HYKK, STAG1, TUBD1, MED22, CNKSR2, GDF9, MRO, SLC6A14, TSLIG3B, NUFIP2, AOC3,
GRIK4, DUOXA2, ZNF367, AFF1, OR6B1, LY6G5C, SPECC1, CSTF1, TIMM21, TSPYL5, NUFIP1, PRAM1, NPM3, TMEM95, CLN8, CASQ1, ATP10B, NECAP2, OCSTAMP, STAB2, KDM4C, PGGT1B, GRAMD2A, PSMG2, TEX55,
ACOT9, PSD4, SH2D4A, SPIC, ETFB, METTL21C, ENDOV, C2orf76, KRT39, C5orf63, ARHGAP15, ORC6, RBIS, AMBN, OSM, TMPRSS11F, STKLD1, ZNF467, MYO1E, LACTB, ATP7B, UTP25, POU2F3, PRSS38, FBXO27,
TESPA1, MARCHF1, REM1, NME8, ABCA6, POLR2H, OR4B1, ALG1, PILRB, VWDE, GML, MEI4, ZNF175, CATSPERD, SHPK, RILPL2, ERF, RAMAC, LYPLAL1, OLR1, DPP3, WASHC5, GPR18, PABPC4L, PCDHAC1,
RABGAP1, NR1D1, CEL, INIP, UBQLN3, LAMTOR3, TG, APOL2, PCYT1A, NKAIN3, IQUB, CSNK1G3, NADK, ADAM18, BRCC3, TAS1R2, ZNF770, NCF4, KRT32, NFIB, CD7, ZSCAN30, OSR1, YEATS4, AK8,
CD40LG, OXGR1, EPC2, BSND, CALHM4, OCEL1, CFAP119, ACKR4, SEMA4C, DNASE1L1, DNAH14, NFAM1, MYBPHL, C1R, DGKZ, WDFY2, FMR1, PADI1, CYP2C18, ERICH6, TRIM6, PIGO, AHDC1, RBAK, SYVN1,
ASCC1, PLA2G2D, CDKN3, LRRC14B, EGLN3, CYP2R1, WFIKKN1, CABCOCO1, ZNF446, CCL13, MOB3C, ANKLE1, SPRY1, PELI2, CFP, PEX26, SI, NAPSA, TNNI3K, TMED6, NOBOX, MCCC1, NAA15, GDF10, MAGEB18,
C3, CTSK, TNFSF4, STX19, SLC22A12, GCNT2, TBX22, PCDHA2

Gene set: intermediate stratum of PPaA
